Organism: Mus musculus (genes given as human orthologs)
Source: Harmonizome dataset Allen Brain Atlas Adult Mouse Brain Tissue Gene Expression Profiles
Set type: tissue
Association: gene-tissue associations by differential expression of gene across tissues
Measurement: gene expression by in situ hybridization

High expression (886):
BTBD9 EHD3 ELK1 CLSTN2 PCGF6 SH3GL1 C21orf91 RPL22 EIF4A1 AUTS2 CAMKK1 KCTD4 PCDH20 RPL7 KCNG3 HNRNPAB RLF BTBD3 SPNS2 ORAI2 RFX3 CCDC85A DHX33 TNRC6C TDO2
CDH9 ROGDI CYTH1 SLC39A6 PPFIA2 MFAP3 CAMK2B AK5 C2CD5 FAT4 TFIP11 PAQR9 TELO2 MMD2 SLTM SYNCRIP ZFP90 PGBD5 ACTR3 IL1R1 ELFN2 TASOR MYCL TRRAP RETREG2
DOCK10 FYN SNRNP40 SMAD3 PIP5K1B SMOC2 CPOX FOXK1 TNR SEMA5A CUL9 PRDM5 KCNJ6 MMP16 ABCE1 CRLF1 NTNG2 RSF1 CDC26 PORCN C1QL2 EDEM2 MINDY3 SIRAL2 LIN7C
MPV17 AGO1 CHTF8 RHOB STIM2 COX20 KBTBD7 HDAC1 LGI1 RPL4 GLIS3 NUP188 KIFBP CTTN RBM15 NCOR1 SPATA2 ABI1 CLOCK IPPK TUBGCP2 SLC44A5 EPHA7 MPDZ MRTFA
SORBS1 CRISPLD1 STXBP6 WASF1 PROX1 DERL1 IL1RAP CPSF6 SERINC1 GSE1 GMPPA MTMR12 ERC2 GPC4 RAB3IP DPH1 RPL11 NOP58 PPP6R3 LRFN2 SERBP1 AHCYL2 ARHGEF25 PDCD4 VPS13C
HAUS5 SF3B3 YIPF1 NCOR2 QRICH1 SIPA1L3 MTA2 SLC26A4 ANXA11 OGA CTDNEP1 IP6K1 CDK14 ZHX2 PABPC1 TNIK MAP2K1 PITPNM2 IQGAP2 KAT7 RNF19A NGF EHD1 TADA1 ECHDC2
KDM7A NRP1 TENT4A MTFR1L NSD3 RRAS2 DSP DGKH SYT17 AMER3 NFIB AK4 FHIP1A RNF10 HEBP1 COG4 CCBE1 PSME3 MRPL11 SKIC8 LCT GRIN2A CYS1 MFSD2A RPS15A
TMED9 FAM220A TSC2 ABI2 NHSL1 NR4A3 UXS1 MAPK7 TRPC6 NOTCH1 SPIN1 TNFRSF25 AKT3 SLC4A7 DARS1 CLVS2 POLR2A GABRB3 FLAD1 ZNF292 SHISA6 CERS6 SDCBP CDK12 MICALL1
RPS10 RALGAPA2 KLF13 SP3 ISLR2 TLE1 GOLGA2 CACNG8 SRSF6 CARMIL1 RAP2A LINGO2 NVL LRRN2 SLC35F3 AP3B1 RBM22 MTG2 ST7 RASAL2 PLEKHG5 CSTF2T MAP3K12 LRRTM4 KCTD6
EID1 WNT7B CFP TRIM44 OR52B4 MAP3K2 PIP5K1A UNC5A ARSB PHYHIPL RHOT2 EIF4E3 PIM2 RPL31 MAPK3 ATP13A3 SNTB2 RIPOR1 NMT1 MSL2 GDF1 GALNT17 SNTG1 ST6GALNAC3 ARHGAP39
MIB1 FAAH GNG10 CDC23 SEC23IP RNF114 TOR1A NME7 TIPE3 PRICKLE2 RASL10A TOMM34 SLC7A14 ACTL6B PLPPR4 FAM135B UBE2E2 CSTF1 PCDH19 TFF1 THBS3 SENP3 LYST SLC30A3 FBXO34
NSMCE3 RAMP1 PHRF1 ASPHD2 MTERF4 WDR13 POLR2G PLEKHA2 ABR FBXO41 TIA1 NAA40 SRSF10 CD8A GABRR2 FAM163B NLGN3 ELP2 RAB11FIP2 SH3BP5 NAA35 BOP1 DYRK1B ZNF189 DAGLA
PYGO1 RAPGEF2 NPTX1 TRPS1 CNKSR2 CIITA GLO1 CNBP GTF2A1 VCF1 TCP11L2 RSL24D1 IQCC KCTD13 GRIA1 ATP6V1D NOCT CERS1 SCN3B UHRF2 PER3 IST1 EGLN1 CBFB JPH1
SLK EPHA4 TARDBP ZNF646 GSPT1 EDC4 RBM12B HNRNPU DAPK1 ADD2 NTF3 VPS26C SMARCAD1 DCC ROBO3 GPC2 MICU1 LRP1B ZFPM2 CDC42SE2 PPIB ALDOA MED13 CMIP SIAH1
ZNF644 NR3C2 SSNA1 PIK3R2 SYNPR PPP1R10 WDR12 USP12 ZMYND11 SHC2 ZKSCAN1 DDHD2 MRPL53 PTPRA ZSWIM8 MED25 RCHY1 GFOD1 STAG1 WBP11 MCU RPS7 RBM10 DENND2B GNG2
TYK2 H2AC4 RNF182 MTMR1 CBLB KLHL3 TNKS2 XRN1 RAB8B MBLAC2 COMMD3 WFDC8 ACAP2 SREK1 PRR29 SLC25A51 SPTBN1 GGA1 UBE2G2 FBXW11 MATR3 XPR1 PSMA1 ADAMTS17 CDK9
THAP11 UBE2B FOXN2 CYP7B1 NADK FOXO1 SKIC2 ORC6 CACNA1H PCNX1 CNRIP1 CELF3 DSCAML1 CTDSP2 SNX2 SOWAHA ST6GALNAC6 YTHDF1 GATB TAB2 H2BC4 PALMD POMGNT1 NSMF TPRG1
RPL18A BORCS5 RNF4 RAPGEF5 CPEB1 CBX6 H2AC25 ADAMTS20 NPY2R FAM216A RIMBP2 CSNK1G1 TCF20 FBXW4 GABRA5 MORC3 ABHD17C MPST NCOA1 DCAKD MAP3K4 TIMM13 ATP13A1 HNRNPK ARAP2
ARHGAP20 SAFB2 SLC36A2 EIF3C FAM117B GGT7 FERRY3 IFT20 SRSF7 HTR4 KCTD12 STX6 IP6K2 TAFA2 METTL24 NEURL1 GRIN2B CSTF3 WDR77 RNF167 BTAF1 SLIT3 RTF2 MAS1 ACVR1
HCFC2 ZNF672 IFT46 RAB2A SEPTIN5 KPNA4 PHF21A C8orf34 LUC7L2 TUB TRIM11 TOR2A RECQL5 BMS1 PCSK5 PDLIM5 EIF3E EI24 OGFRL1 MYO5B PAPOLG PARP6 FYCO1 RNF126 HSF1
DEUP1 MTA1 NEU1 MICAL2 ITGA7 VPS13B ADAM15 MRI1 DIMT1 CSNK2A1 COLGALT1 SUZ12 NSUN7 RTCB ARF1 RETREG3 B4GALT4 ZNF668 ARRB2 CFAP45 STXBP5 AP3D1 CXCL12 LRATD1 SFSWAP
SUSD4 FAM114A2 EXOC4 ZMYM4 SETD3 PDIA3 LATS2 DDN MRPL30 BABAM2 TRIT1 NBEA PABIR1 INTS10 SIPA1L2 CHRD SLC66A2 ZEB2 COPZ1 XPA ZFR2 TMEM150C UNC5C SKI EFTUD2
CCDC43 DKC1 CBL ACIN1 SETD2 ZRANB1 SLC6A15 PAQR3 POLG CACTIN HTR3A GRIK2 ZNF148 CLK4 ENC1 SLC9A2 SLC25A23 KIRREL3 TMEM108 DNAJA4 NT5C1A LUC7L3 CDON DCPS OVCA2
LMAN2L CACNA1D NFIA NFIX EEF1A1 ATP6V0A1 STC2 GASK1B ZGPAT GATAD2B YBX1 ZC3H3 KPTN RPRD1A NUP62 DLG3 WDR19 ARID1B DBN1 DAB1 SNRPD1 PPP1R17 SEC24D GNAQ GRIA2
RERG DHRS7B EVC SRI PTPRO TRAPPC3 ABHD12 BAG4 NCALD AGAP2 ZSWIM4 SEC14L2 ARPC2 CD40 SYT14 RANBP6 MBTPS2 LRRC57 NRG2 PRRC2B NPRL3 CTSA MMD FAM167A CDK11A
RPS17 TTC5 CAMTA2 FGF13 GRB14 KDM5B FBXL8 WDR82 UQCR11 ARFGAP1 KSR1 HNRNPM EPN2 TTC13 OTUB2 NASP OTOR ANKRD46 EML5 CNOT6L SSB SHPRH SIKE1 ZBTB16 PTPRK
CHMP2B UBA2 COQ8A GPBP1 ANKS1B CD109 RASL11A SYN2 AHDC1 TTC28 KMT2C ITGBL1 TOMM6 TSPAN33 SDCCAG8 BDNF FOXRED2 SYBU KIF1C CPNE6 TOPORS MGAT4C DGKD MCM6 GALNT18
PARP1 PCDHGB2 POU5F1 MPRIP TNMD NRN1 PPP1R1A LONRF3 ZNF277 RPS6KB1 DOT1L SLC29A4 U2AF2 OR10J5 STOX2 JPT1 DCAF7 RACK1 PRDM2 ARF3 GRIK5 HABP2 CHST15 FAM131A MFSD11
ZNF597 CIPC TEAD1 CRKL KCTD5 RPS12 MYLK3 SUGP2 PWWP2A ADCY1 HSD17B4 GPD2 NDUFAF3 PLK5 PIK3CB FLRT3 PCDHGA4 LYZL4 PKP2 FAM32A SGSM2 PSPC1 CCDC66 SSX2IP UBE2D1
PCDHGA1 FBXL6 THYN1 TIMM29 ZBTB20 ZER1 ZHX3 DLG4 DOCK4 PLA2G5 TNPO2 MED12L MEF2D RAB40B JPH4 CRTC1 DNAJC14 INTS6 AP3B2 HERC1 SEC23A ADNP2 GPD1 MTMR3 TRPM3
SERTM1 YME1L1 STARD13 SSU72 ZC3H7B PDE4DIP GPRIN1 MEGF9 CAMK1D MRPL3 BANP KCNQ3 CBFA2T3 RAD52 KDM2A FRZB KCNS2 EZH1 PCCB ZNF652 MED17 ZC3H4 VSTM2B FOXG1 SEC11A
KLHL28 PBX2 NCBP1 NUMBL MITD1 KCNIP2 SGIP1 LHFPL2 B9D2 GTPBP1 EYA1 PHIP ZC3H11A TBP CLIP1 RPS2 UBTF RMND5B MTDH INTS6L ADNP DSTYK AP5Z1 PDZD8 POLR3E
CA12 EIF3M SORBS2 FAM13C CTBP2 CPSF7 NCOA3 XRN2 FKBP8 CTTNBP2NL COL20A1 KAT6A SYCE2 MED16 ELL UTP4 MTX1 SLC35G6 PRKAG2 TMEM106B GABRA2 AFDN ACOT2 COPG1 MAZ
GABPB2 PRRC1 NT5DC3 KIAA1191 RPTOR SEC13 ARHGEF26 NXT1 P4HA1 ZXDC TPST1 GCM2 RBMX ANKRD40 ATG4B PCMTD2 MYEF2 PLPPR1 MARK2 ADCK2 IPO11 HMGN1 MAT2A CNOT9 TM9SF3
CSNK1A1 LYPD1 TMEM131L WSB2 ARPC3 MARK3 PCDHGA5 BECN1 MLST8 YPEL4 RFLNB VIRMA RECQL4 VMP1 LZTS3 MTHFS LYSMD4 UBXN2B USF2 SHTN1 TAOK1 CEP85 MPP3 TM9SF2 C11orf68
MMP17 CYB5R4 RIC1 LIN37 RREB1 CHID1 TERF2 RAB5IF KBTBD2 SOCS2 ROCK1

Low expression (696):
TPH1 ASTN2 KCNT1 EPB41L3 FKBP6 CDH18 PTN GRM3 NTRK2 ABCA2 HIP1R RASSF2 CDH7 MT-ND3 LGMN ENPP2 TRAF5 P2RY14 PDE6D RTL8B RNF152 APP KRT26 SYCE1 SLC30A9
BMX TMEM94 FLYWCH2 ADAMTS4 CLSTN3 CHRM2 KAZN CDS1 TMEM185A NTM APBB1 GRIA4 IFNAR1 CER1 HOXD8 MICAL3 MMP27 PLD1 HOXC6 STXBP1 SPOCK2 RCAN2 CNIH1 CPE ANKRD2
PODXL2 SEZ6L2 VPS37A TIFA IGSF21 GOT1L1 SCRN1 PIK3C2B CHGA ATF4 EPPK1 MAP6 SLC23A2 OMG EFNA5 DCAF12L2 LHX9 GABRA3 POLK LAMP1 PLP1 PIGZ FAM20C RIPPLY3 SERPINE2
FLII NDN OAS2 UTRN SORCS1 P3H4 AIRE MRGPRX2 BSG PAIP2B GALNT12 FGF12 DMAC2 OLIG2 GAP43 CNDP1 CACNA2D2 TRIM66 DNAAF9 MMRN2 SIRT2 GOT1 WHRN HHATL GHDC
CHD6 PLK3 ATP2A2 CCDC81 IGFBP7 NTF4 YARS2 ISG15 GFI1 SLC7A10 HOXD9 HSPA4L HABP4 STMN2 WFDC5 BMP5 TAS2R41 BCL2 RAP1GDS1 DRC4 UGP2 RASA4 HS6ST2 EPM2A STMN3
SCP2D1 COL24A1 REEP5 ARL2 VAT1L TSC22D1 DCT NHERF2 IL36R SIK3 SEMA6A NAP1L5 ZNF595 SLX4IP BMAL1 ZDHHC9 OR4K1 SCG5 LRRC8A SLC25A3 APC2 PLLP HLX UBR4 OR6F1
DYNLT5 CUL4B ATP1B3 RIMS2 ANKFN1 TMEM163 KCNMB1 SH2D1B FAM219B KIF5A CADM4 NUDT18 CES5A PLCB4 SCNN1G IGSF9B NOC3L ABCA3 MCF2 EML1 NAP1L2 SMARCD3 CDHR3 HDAC5 BRINP3
SLC12A3 S100A6 HELB MYH14 LIPE PRUNE2 FXN NCAPG CAMKMT ANK1 ANAPC2 LGR5 HAGHL MOK GLRB RASGRP2 ACAP1 IGFBPL1 GNPDA2 FBXO2 ELOVL1 COL16A1 GARIN2 COX6A1 FBXO3
HES6 ZNF385A JAM3 TRPM2 KLF7 RND1 OR13A1 DENND2C MAPK6 NSUN6 MACROH2A2 DDHD1 SESN3 PHACTR3 HDAC11 IFT27 CUL5 TAS2R40 SARS1 CDC42EP3 SNURF SERPINI1 TMEM65 CASKIN2 BRDT
FBXO44 LMAN1L LOC81691 SLAMF1 GPR143 CHCHD10 MYOM3 HES7 ACHE TSHZ2 FNBP1 MTMR7 ADAMTSL2 NDUFA6 ANGPTL2 FCAMR INPP5F NR5A1 FKBP11 LANCL1 SRD5A2 MAT1A BLVRA SLC20A1 KANK1
CUX2 C8orf82 SOX17 CTSV PIP4P1 NUDT4 PAK1 ENPP6 PEX5L BCAP31 NUDT7 GARNL3 PIERCE1 SRGAP2 FOXD2 SYTL2 HOXA5 GNG11 ANGPT1 MAPK12 IRX3 FANCD2OS IER3 OGFOD3 RABAC1
RAP1GAP TCF25 ABCB9 ARHGEF15 PTGER2 SPIRE1 SPATA31F1 ELP3 PROKR2 STK33 NDRG2 NOVA1 RHOG SEPTIN4 ICAM1 ETNK2 THTPA SDF2 CENPF BPGM PAX7 TMEM97 ETHE1 FFAR4 ATP8B2
ENTPD1 DNAI7 AFAP1L1 KGD4 CA8 PTF1A TFPI2 CCL1 SHC3 TTLL1 MYOT KIFC2 MEP1B BRCA1 TTC39A DNAAF11 SLC34A2 SH3PXD2B RORC ATG16L2 SLC8A3 CNTFR MINAR1 FAM111A CST9L
SERPINA5 HSF4 ACSL5 EIF4G2 REEP1 EHD4 GPX4 F11R PTPRM PEX2 S100B COX6B1 PBK SULT4A1 BEND5 ZNF208 ARRB1 TMEM63A PTGDS HSPA5 JUP CNGB3 RNF138 PLEKHB2 GTF2IRD1
NCOA7 XIAP DPYS PPP2R5B HMGB4 SLC27A4 SLC25A5 ARHGEF10L EPAS1 WDFY3 PTGFR ABHD11 FKBP2 ATP6V1C1 VGF YWHAZ PADI4 CD48 OSER1 HTT HIVEP1 TBC1D4 CDYL2 CATSPER2 NDUFC2
SGSM3 DMRT3 KIAA0930 PLB1 RBM44 TMTC3 DUSP10 GPHA2 SMPD1 ATP6AP2 ALMS1 MAB21L1 FDPS HIRIP3 DYNC1I1 ANGPTL3 PACC1 ARHGEF12 BBC3 VTA1 GLB1L ITGB4 ADGRG2 GLUL HOXA4
VEGFA ANTKMT GIMAP8 CKB CAMSAP3 MEGF8 LRIG3 FA2H RESP18 LNPEP ADSS1 EFHD2 SMAD7 PLCXD2 TRAPPC4 STMN4 NRSN2 MOS FANCM CAPZA3 EFCAB14 TUBA3E C1orf52 ITPR3 HOXB2
RALGDS SLC25A11 ODF4 ADAM23 GUSB NYNRIN SGSM1 LEPROTL1 ORMDL2 LRP3 ECSCR SLC9A1 SPDL1 SACK1B NME5 LRRC27 ALOX5 SMIM14 EPHX3 ASB10 DLX5 PBX3 LRRC49 MBP DLX1
QNG1 MEIS3 TTC29 SETD7 RAP2C FHOD3 QKI CEACAM19 AMOTL1 DPP10 CYP4F8 C16orf54 GMNN SLC16A5 GABRQ REEP2 ATP5MF ACLY SAMD4A GYS1 TEAD4 RAB31 TSPYL4 RAB22A MBIP
E2F1 LIPT2 ANXA5 LITAF NDUFS1 SPATA22 SOX10 ABCC12 ITGA2B DNLZ DIP2A AP1G1 KLHL25 APLP2 NDUFAF8 CAVIN1 PBX1 TH PEX16 CD1D CYSLTR1 RANGAP1 KIF1A TUBA1B SLC12A1
VDAC1 ADAMTS16 CORO2A TMED10 MEFV ADISSP MCRIP2 LPIN1 C4orf33 LYPD4 S100A8 RPS6KB2 SLC2A1 DEPTOR ARHGAP26 CSTF2 C1orf146 ASB15 TLR5 PLCD4 KRT1 CLEC4A EXOSC5 TTLL9 SMURF1
SLC38A2 RPA2 PPARGC1A CABCOCO1 GPR174 LOC101929327 CD180 DRAM2 RNASE6 SLC5A12 AHNAK2 MDH1 TAPBP SEMA3A NDC80 ADAMTSL3 SYNGR1 ALDH2 BRD8 GPR153 TMEM41B GOLT1B MMACHC LRRC52 CFAP43
PSAP ADAMTS10 OPRL1 INSL6 TSC22D4 RSAD1 GAS6 ZBTB7B LY96 DYNC1LI2 LCORL ARF4 ART3 POLD4 MYH7 ELAVL2 UBAP2 EVL SLCO1B3 TLX2 KIAA0513 ZNF639 APBB3 CRISP2 EEIG1
KAT2B CLU CLCN6 SCAMP3 TEX12 ENTPD3 RCN2 CMA1 ZMPSTE24 GRTP1 ARF5 VEGFB NDUFB8 CEACAM1 CORIN DNAH14 HGF PVALB DHRS13 UNC5B FERMT3 CNTNAP2 GNL3L PHB2 NPC1
FLT4 CNTN2 TINAG TMCC2 RASGEF1B PDLIM7 AGTR1 FGF6 SOD1 ATP6V1E1 S100A10 TNFAIP3 GPR156 LMTK1 ASAH2 CAMK2D UBASH3A SC5D DNAJC8 PRAP1 CRABP1 MAGEB5 TXN PLIN2 CPNE3
AP2S1 DUSP26 RNF183 SCYL1 HCN2 KCNJ14 MARS1 SHISAL2B CSN2 KCNIP1 PDCD11 PRDX4 KRT71 ELMO1 GNG3 ARSA KLC1 NLRC4 COLEC10 HCRTR2 PRKCH ZC2HC1C MDGA1 PTRH1 DNAJC21
ATP1A4 ARID1A CLIC1 ANXA4 PITPNM1 BMP10 SPP1 TUBB2A PAFAH1B1 MOBP CRYAB CCR3 WWOX HMGCR SELE NKG7 ARHGDIG GPX2 MRGPRD RHBDL2 CCDC136 GPX5 MOGS PPP2R1A DNAJB12
BAZ2A ZDHHC12 PTGR2 CPSF3 GPR6 SMG7 NHS MAPT CCDC148 TMEM207 LGALS9B PPP3R2 SCARB2 IRGC SLC13A1 SFMBT2 RBM19 SLC38A1 CLDN11 BNC2 N4BP3

Gene list: Dentate gyrus, polymorph layer
